microRNA set: Heart Development
Species: Homo sapiens
Database: miEAA, miRPathDB WikiPathways mature

microRNAs (33):
hsa-miR-101-3p hsa-miR-135a-5p hsa-miR-135b-5p hsa-miR-139-3p hsa-miR-143-3p hsa-miR-145-5p hsa-miR-154-5p hsa-miR-181a-5p hsa-miR-199a-3p hsa-miR-199a-5p hsa-miR-200a-3p hsa-miR-200a-5p hsa-miR-200b-3p hsa-miR-200c-3p hsa-miR-203a-3p hsa-miR-204-5p hsa-miR-205-5p hsa-miR-216b-5p hsa-miR-28-5p hsa-miR-296-5p hsa-miR-302d-5p hsa-miR-34a-3p hsa-miR-34c-3p hsa-miR-378a-3p hsa-miR-452-5p
hsa-miR-499a-3p hsa-miR-499b-3p hsa-miR-5701 hsa-miR-6802-3p hsa-miR-6826-5p hsa-miR-708-5p hsa-miR-942-3p hsa-miR-943
